Organism: Homo sapiens
Source: Harmonizome dataset DisGeNET Gene-Disease Associations
Set type: disease
Association: gene-disease associations curated from genetic association studies
Measurement: genetic association by data aggregation from genome-wide association and other genetic association studies

Genes (8):
ACBD6, GLI2, HESX1, LHX3, LHX4, OTX2, POU1F1, PROP1

Gene list: Pituitary Hormone Deficiency
Link: https://www.disgenet.org/browser/0/1/0/C2678408
